# retinal cell programmed cell death (GO:0046666)

Organism: Rattus norvegicus
Source: miEAA, GO Annotations indirect mature

microRNAs (6):
rno-let-7i-5p rno-miR-1-3p rno-miR-15b-5p rno-miR-16-5p rno-miR-21-5p rno-miR-34a-5p
